microRNA set: GO0046638 positive regulation of alpha beta t cell differentiation
Species: Homo sapiens
Database: miEAA, miRWalk GO mature

microRNAs (20):
hsa-miR-1-3p, hsa-miR-124-3p, hsa-miR-1296-5p, hsa-miR-1301-3p, hsa-miR-133a-3p, hsa-miR-148b-3p, hsa-miR-16-5p, hsa-miR-183-5p, hsa-miR-186-5p, hsa-miR-196a-5p, hsa-miR-331-3p, hsa-miR-335-5p, hsa-miR-34a-5p, hsa-miR-34b-3p, hsa-miR-34c-5p, hsa-miR-484, hsa-miR-615-3p, hsa-miR-93-5p, hsa-miR-98-5p, hsa-miR-99b-3p
